Disease: developmental and epileptic encephalopathy 56
Species: Rattus norvegicus
Database: Rat Genome Database disease ontology annotations
Description: A developmental and epileptic encephalopathy characterized by early-onset seizures in most patients, intellectual disability, and variable behavioral abnormalities that has material basis in heterozygous mutation in the YWHAG gene on chromosome 7q11.
Identifier: DOID:0080282
Synonyms: DEE56; early infantile epileptic encephalopathy 56; EIEE56; YWHAG-RELATED CONDITION
Parent terms: is a early infantile epileptic encephalopathy; is a autosomal dominant disease; is a developmental and epileptic encephalopathy
Evidence codes: ISO sequence orthology

Genes annotated directly (1):
- Ywhag (tyrosine 3-monooxygenase/tryptophan 5-monooxygenase activation protein, gamma): ISO from OMIM; ISO from ClinVar PMID:23934111
